# Luminal progenitor cell, Breast

Organism: Homo sapiens
Source: CellMarker 2.0
Tissue: Breast
Condition: normal

Marker genes (9):
- CD24 (CD24 molecule): experiment (PMID 23768049)
- CD44 (CD44 molecule (IN blood group)): experiment (PMID 23768049)
- EPCAM (epithelial cell adhesion molecule): experiment (PMID 23768049)
- ITGA6 (integrin subunit alpha 6): reported as CD49f; experiment (PMID 23768049)
- KIT (KIT proto-oncogene, receptor tyrosine kinase): experiment (PMID 33950524)
- KRT19 (keratin 19): single-cell sequencing (PMID 29795293)
- PROM1 (prominin 1): single-cell sequencing (PMID 29795293)
- SLPI (secretory leukocyte peptidase inhibitor): single-cell sequencing (PMID 29795293)
- TNFRSF11A (TNF receptor superfamily member 11a): experiment (PMID 33950524)

Cell Ontology: CL:0009116
Papers: Aberrant luminal progenitors as the candidate target population for basal tumor development in BRCA1 mutation carriers. Nature medicine 2009 (PMID 19648928) | Profiling of normal and malignant breast tissue show CD44high/CD24low phenotype as a predominant stem/progenitor marker when used in combination with Ep-CAM/CD49f markers. BMC cancer 2013 (PMID 23768049) | Profiling human breast epithelial cells using single cell RNA sequencing identifies cell diversity. Nature communications 2018 (PMID 29795293) | A single-cell RNA expression atlas of normal, preneoplastic and tumorigenic states in the human breast. The EMBO journal 2021 (PMID 33950524)
